Organism: Homo sapiens
Source: miEAA, miRTarBase mature

microRNAs (19):
hsa-miR-4309, hsa-miR-619-5p, hsa-miR-4438, hsa-miR-758-3p, hsa-miR-8082, hsa-miR-7151-3p, hsa-miR-2113, hsa-miR-1289, hsa-miR-8070, hsa-miR-3198, hsa-miR-4537, hsa-miR-129-5p, hsa-miR-3134, hsa-miR-5010-3p, hsa-miR-153-5p, hsa-miR-6746-3p, hsa-miR-4294, hsa-miR-6514-5p, hsa-miR-4534

microRNA set: CLDN19
